# T memory cells

Organism: Homo sapiens
Source: PanglaoDB
Organ: Immune system
Germ layer: Mesoderm

Canonical markers (3):
ENPP1 PTPRC CCR7

Other markers (52):
ACP5, APBB1IP, ARHGAP15, ARHGAP45, ARHGEF1, BCL2, BIN2, CCR5, CCR6, CD2, CD247, CD27, CD28, CD3D, CD3E, CD3G, CD4, CD69, CD7, CXCR6, CYTIP, DGKA, EPSTI1, GIMAP1, GIMAP4,
GRAP2, ICOS, IKZF1, IL7R, ITGAE, ITGB5, ITGB7, KPNA4, LAT, LCK, LEF1, LTB, NKG7, PTPRCAP, RAPGEF6, RHOH, S100A8, S100A9, SATB1, SELL, SEPTIN1, SKAP1, SP100, TBC1D10C, TCF7,
TRAC, TRBC2
